Gene list: TG(18:1(9Z)/18:4(6Z,9Z,12Z,15Z)/20:2n6)
Species: Homo sapiens
Database: Harmonizome dataset HMDB Metabolites of Enzymes
Link: http://www.hmdb.ca/metabolites/HMDB50188
Set type: metabolite
Association: protein-metabolite associations by manual literature curation
Measurement: association by literature curation

Genes (34):
CETP, P4HB, MOGAT3, LIPC, LIPG, APOA4, APOE, CPT2, APOA1, CPT1A, SLC27A1, CES1, PNLIPRP2, DGAT1, MOGAT2, LIPF, PNLIPRP1, LIPE, APOB, PNPLA4, PLB1, MTTP, LIPA, DGAT2, MGLL,
LPL, PNPLA3, APOA5, CPT1B, APOC3, CD36, MOGAT1, CEL, PNLIP
